Organism: Drosophila melanogaster
Source: Alliance of Genome Resources curated wild-type expression

Genes expressed here (4):
- Or22b (Odorant receptor 22b): (adult stage, in situ reporter) PMID:12628173; (adult stage, immunohistochemistry) PMID:12628173
- Or22a (Odorant receptor 22a): (adult stage, immunohistochemistry) PMID:12628173; (adult stage, in situ reporter) PMID:15084278; 2 more
- Or47b (Odorant receptor 47b): (adult stage, in situ reporter) PMID:20551440
- Or33c (Odorant receptor 33c): (adult stage, in situ reporter) PMID:12628173

Further genes annotated to more specific terms (12):
Or10a Or59b Gr63a Obp28a Or85b Obp83a Gr21a Or92a Obp83b Or85a Or42b Obp19a

Structure: large basiconic sensillum of antennal segment 3
Large, olfactory basiconic sensillum of antennal segment 3, measuring around 12 micrometers in length and 2.5 micrometers in width, with a blunt tip (Shanbhag et al., 1999). Directly above the base of the sensillum, the shaft diameter is often somewhat reduced resulting in a club-shaped appearance (Shanbhag et al., 1999). The external sensory structure is perforated by pores, arranged along a complicated pattern of branched lines, that connect to a lymph-filled lumen containing the highly branched dendrites of 2-4 ORNs (Shanbhag et al., 1999).
Identifier: FBbt:00004175
Synonyms: large sensillum basiconicum of antennal segment 3
Parent terms: is a basiconic sensillum of antennal segment 3; is a olfactory sensory organ
Child terms with annotated genes: antennal basiconic sensillum ab2 (7); antennal basiconic sensillum ab1 (8); antennal basiconic sensillum ab3 (8)
